Gene set: LINC02817
Species: Homo sapiens
Database: Enrichr library lncHUB lncRNA Co-Expression
Set type: genes whose expression correlates most with the named gene across public RNA-seq samples
Resource: https://amp.pharm.mssm.edu/lnchub/

Genes (100):
- SGCA (sarcoglycan alpha)
- ITGB1BP2 (integrin subunit beta 1 binding protein 2)
- MFAP4 (microfibril associated protein 4)
- GBE1 (1,4-alpha-glucan branching enzyme 1)
- ACTG2 (actin gamma 2, smooth muscle)
- PRR32 (proline rich 32)
- TSPAN2 (tetraspanin 2)
- ACTN1 (actinin alpha 1)
- PTGES3L (prostaglandin E synthase 3 like)
- AOC3 (amine oxidase copper containing 3)
- NIBAN1 (niban apoptosis regulator 1)
- LSM11 (LSM11, U7 small nuclear RNA associated)
- ITGA7 (integrin subunit alpha 7)
- MYOCD (myocardin)
- CFL2 (cofilin 2)
- DACT3 (dishevelled binding antagonist of beta catenin 3)
- SPOP (speckle type BTB/POZ protein)
- GID4 (GID complex subunit 4 homolog)
- RAB9B (RAB9B, member RAS oncogene family)
- PLN (phospholamban)
- SPEG (striated muscle enriched protein kinase)
- POPDC2 (popeye domain cAMP effector 2)
- ZNF367 (zinc finger protein 367)
- TRPC4 (transient receptor potential cation channel subfamily C member 4)
- JPH2 (junctophilin 2)
- DMD (dystrophin)
- KANK2 (KN motif and ankyrin repeat domains 2)
- ILK (integrin linked kinase)
- ASB2 (ankyrin repeat and SOCS box containing 2)
- CASQ2 (calsequestrin 2)
- PPP1R12B (protein phosphatase 1 regulatory subunit 12B)
- ACTA2 (actin alpha 2, smooth muscle)
- FBXL22 (F-box and leucine rich repeat protein 22)
- NT5M (5',3'-nucleotidase, mitochondrial)
- OCM (oncomodulin)
- C8orf88 (chromosome 8 open reading frame 88)
- ITGA8 (integrin subunit alpha 8)
- ANXA6 (annexin A6)
- PLXNA4 (plexin A4)
- RAB23 (RAB23, member RAS oncogene family)
- SMIM10 (small integral membrane protein 10)
- PDLIM3 (PDZ and LIM domain 3)
- HSD11B1 (hydroxysteroid 11-beta dehydrogenase 1)
- TGFB1I1 (transforming growth factor beta 1 induced transcript 1)
- RASSF3 (Ras association domain family member 3)
- HMCN2 (hemicentin 2)
- ARG1 (arginase 1)
- C3orf70 (chromosome 3 open reading frame 70)
- TPM1 (tropomyosin 1)
- SMTN (smoothelin)
- LMOD1 (leiomodin 1)
- GIPC3 (GIPC PDZ domain containing family member 3)
- MYLK (myosin light chain kinase)
- CACNA1C (calcium voltage-gated channel subunit alpha1 C)
- FBLN7 (fibulin 7)
- GPR21 (G protein-coupled receptor 21)
- GBP7 (guanylate binding protein 7)
- IRAG1 (inositol 1,4,5-triphosphate receptor associated 1)
- MAP3K20 (mitogen-activated protein kinase kinase kinase 20)
- TAGLN (transgelin)
- TMEM47 (transmembrane protein 47)
- PPP1R14A (protein phosphatase 1 regulatory inhibitor subunit 14A)
- CALD1 (caldesmon 1)
- SEL1L2 (SEL1L2 adaptor subunit of SYVN1 ubiquitin ligase)
- POPDC1 (popeye domain cAMP effector 1)
- FERMT2 (FERM domain containing kindlin 2)
- KCNMB1 (potassium calcium-activated channel subfamily M regulatory beta subunit 1)
- CNN1 (calponin 1)
- TIPE3 (TNF alpha induced protein 8 like 3)
- FLNA (filamin A)
- CSRP1 (cysteine and glycine rich protein 1)
- FAM184A (family with sequence similarity 184 member A)
- FLCN (folliculin)
- SH3BGR (SH3 domain binding glutamate rich protein)
- RASL12 (RAS like family 12)
- ZNF18 (zinc finger protein 18)
- ALDH1B1 (aldehyde dehydrogenase 1 family member B1)
- TPM2 (tropomyosin 2)
- MYL9 (myosin light chain 9)
- MYH11 (myosin heavy chain 11)
- EOGT (EGF domain specific O-linked N-acetylglucosamine transferase)
- NDE1 (nudE neurodevelopment protein 1)
- GJC1 (gap junction protein gamma 1)
- ALKBH5 (alkB homolog 5, RNA demethylase)
- SYNC (syncoilin, intermediate filament protein)
- TOP3A (DNA topoisomerase III alpha)
- NTF3 (neurotrophin 3)
- TTLL7 (tubulin tyrosine ligase like 7)
- SLMAP (sarcolemma associated protein)
- RPE65 (retinoid isomerohydrolase RPE65)
- MAPK7 (mitogen-activated protein kinase 7)
- NEXN (nexilin F-actin binding protein)
- BAG2 (BAG cochaperone 2)
- GPR88 (G protein-coupled receptor 88)
- MSRB3 (methionine sulfoxide reductase B3)
- RAP1A (RAP1A, member of RAS oncogene family)
- SYNPO2 (synaptopodin 2)
- CCDC81 (coiled-coil domain containing 81)
- PCSK7 (proprotein convertase subtilisin/kexin type 7)
- TAF10 (TATA-box binding protein associated factor 10)
